# negative regulation of pinocytosis (GO:0048550)

Organism: Homo sapiens
Source: miEAA, GO Annotations indirect mature

microRNAs (114):
- hsa-miR-4700-5p
- hsa-miR-548ah-5p
- hsa-miR-6129
- hsa-miR-4728-5p
- hsa-miR-338-5p
- hsa-miR-34c-5p
- hsa-miR-1911-3p
- hsa-miR-6165
- hsa-miR-1343-5p
- hsa-miR-7847-3p
- hsa-miR-4673
- hsa-miR-320e
- hsa-miR-106b-5p
- hsa-miR-17-5p
- hsa-miR-584-3p
- hsa-miR-4514
- hsa-miR-3202
- hsa-miR-5193
- hsa-miR-3150a-3p
- hsa-miR-4517
- hsa-miR-627-3p
- hsa-miR-6785-5p
- hsa-miR-1321
- hsa-miR-3201
- hsa-miR-4697-3p
- hsa-miR-6825-5p
- hsa-miR-6851-5p
- hsa-miR-6753-5p
- hsa-miR-20a-5p
- hsa-miR-6763-5p
- hsa-miR-26b-5p
- hsa-miR-1261
- hsa-miR-6735-5p
- hsa-miR-1178-5p
- hsa-miR-6807-5p
- hsa-miR-4645-5p
- hsa-miR-4468
- hsa-miR-613
- hsa-miR-6749-3p
- hsa-miR-3609
- hsa-miR-4756-5p
- hsa-miR-34b-5p
- hsa-miR-4796-3p
- hsa-miR-203a-3p
- hsa-miR-199a-5p
- hsa-miR-873-5p
- hsa-miR-6883-5p
- hsa-miR-93-5p
- hsa-miR-4739
- hsa-miR-4692
- hsa-miR-208a-5p
- hsa-miR-6880-5p
- hsa-miR-7-5p
- hsa-miR-4436b-3p
- hsa-miR-4731-5p
- hsa-miR-5693
- hsa-miR-7854-3p
- hsa-miR-6879-5p
- hsa-miR-27a-5p
- hsa-miR-520h
- hsa-miR-194-5p
- hsa-miR-194-3p
- hsa-miR-526b-3p
- hsa-miR-660-3p
- hsa-miR-939-5p
- hsa-miR-206
- hsa-miR-4277
- hsa-miR-106a-5p
- hsa-miR-6133
- hsa-miR-192-5p
- hsa-miR-3140-3p
- hsa-miR-3689d
- hsa-miR-107
- hsa-miR-1292-3p
- hsa-miR-155-5p
- hsa-miR-3616-3p
- hsa-miR-556-5p
- hsa-miR-1233-3p
- hsa-miR-615-3p
- hsa-miR-3175
- hsa-miR-7843-5p
- hsa-miR-4463
- hsa-miR-6127
- hsa-miR-6840-3p
- hsa-miR-136-5p
- hsa-miR-5196-5p
- hsa-miR-6797-5p
- hsa-miR-6130
- hsa-miR-4722-5p
- hsa-miR-4667-5p
- hsa-miR-1238-3p
- hsa-miR-4510
- hsa-miR-4791
- hsa-miR-3973
- hsa-miR-1249-5p
- hsa-miR-378g
- hsa-miR-520g-3p
- hsa-miR-20b-5p
- hsa-miR-124-3p
- hsa-miR-5004-3p
- hsa-miR-519d-3p
- hsa-miR-8089
- hsa-miR-766-5p
- hsa-miR-6792-3p
- hsa-miR-4747-5p
- hsa-miR-6134
- hsa-miR-670-3p
- hsa-miR-149-3p
- hsa-miR-208b-5p
- hsa-miR-1225-3p
- hsa-miR-4691-5p
- hsa-miR-4632-5p
- hsa-miR-665
- hsa-miR-103a-3p
